Organism: Homo sapiens
Source: miEAA, NPInter mature

microRNAs (5):
hsa-miR-132-3p, hsa-miR-144-3p, hsa-miR-212-5p, hsa-miR-340-5p, hsa-miR-6835-3p

microRNA set: NONHSAG017675
